# TG(20:3n6/18:2(9Z,12Z)/18:3(9Z,12Z,15Z))

Organism: Homo sapiens
Source: Harmonizome dataset HMDB Metabolites of Enzymes
Set type: metabolite
Association: protein-metabolite associations by manual literature curation
Measurement: association by literature curation

Genes (34):
APOA1, APOA4, APOA5, APOB, APOC3, APOE, CD36, CEL, CES1, CETP, CPT1A, CPT1B, CPT2, DGAT1, DGAT2, LIPA, LIPC, LIPE, LIPF, LIPG, LPL, MGLL, MOGAT1, MOGAT2, MOGAT3,
MTTP, P4HB, PLB1, PNLIP, PNLIPRP1, PNLIPRP2, PNPLA3, PNPLA4, SLC27A1

Link: http://www.hmdb.ca/metabolites/HMDB53838
